# eye disc morphogenetic furrow

Organism: Drosophila melanogaster
Source: FlyBase phenotype annotations (phenotypic class, or the anatomical structure affected)

A furrow in the eye disc, caused by apical constriction of cells in the developing eye disc epithelium, in which the assembly of ommatidia begins.

Genes whose perturbation gives this phenotype (49):
- 2033: 2033<2033> PMID:11063695
- ato (atonal): ato<1> PMID:7635049; ato<1> (somatic clone) PMID:10220417
- Axn (Axin): Axn<E77> (somatic clone) PMID:11290291
- Bar (Bar): Bar<unspecified> PMID:8756723
- bel (belle): bel<L4740> (somatic clone) PMID:17923695
- br (broad): br<5> (somatic clone) PMID:11092806; br<npr-3> PMID:11092806; br<npr-1> PMID:9636080; 1 more
- capt (capulet): capt<E636> (somatic clone) PMID:10847682; capt<E593> (somatic clone) PMID:10847682
- chic (chickadee): chic<221> (somatic clone) PMID:10847682
- Csk (C-terminal Src kinase): Csk<j1D8> (larval stage) PMID:15254235
- CycA (Cyclin A): CycA<hs.PK> PMID:9171373
- CycE (Cyclin E): CycE<hs.II> (anterior) PMID:11784102; CycE<hs.PR> (anterior) PMID:11784102; CycE<hs.Δ519C> (anterior) PMID:11784102; 5 more
- da (daughterless): da<10> (somatic clone) PMID:8873754
- dac (dachshund): dac<3> PMID:7821215; dac<3> PMID:9006066; dac<3> PMID:10617572; 3 more
- Delta (delta): Delta<RevF10> (somatic clone) PMID:11641214
- dia (diaphanous): dia<5> (somatic clone) PMID:17981140
- dpp (decapentaplegic): dpp<hr4> PMID:9053331; dpp<d-blk> PMID:10683184; dpp<d-blk> PMID:8681796; 3 more
- E(z) (Enhancer of zeste): E(z)<T643> (somatic clone) PMID:15020417
- ecd (ecdysoneless): ecd<1> (heat sensitive) PMID:9636080
- emc (extra macrochaetae): emc<AP6> PMID:19118542
- eya (eyes absent): eya<cli-IID> (somatic clone) PMID:9428512
- fzr (fizzy-related): fzr<x-3> PMID:16098963
- gish (gilgamesh): gish<1> (somatic clone) PMID:11804568
- hh (hedgehog): hh<ts2> PMID:8756723; hh<bar3> PMID:8582266; hh<bar3> PMID:8756723; 4 more
- Mad (Mothers against dpp): Mad<1-2> PMID:8681796; Mad<9-2> PMID:8681796
- Mbs (Myosin binding subunit): Mbs<T791> (somatic clone) PMID:17981140
- Med (Medea): Med<8> (somatic clone) PMID:11641214
- mei-41 (meiotic 41): mei-41<29D> (conditional) PMID:14711410
- Mer (Merlin): Mer<3> (ectopic) PMID:10683183; Mer<3> PMID:10683183
- Orc1 (Origin recognition complex subunit 1): Orc1<hs.PA> PMID:10228158
- Pc (Polycomb): Pc<T181> (somatic clone) PMID:15020417
- Pka-C1 (Protein kinase, cAMP-dependent, catalytic subunit 1): Pka-C1<01272> PMID:8575324
- Psn (Presenilin): Psn<B3> PMID:10206647
- ptc (patched): ptc<k09829> (ectopic) PMID:8575324; ptc<5> (ectopic) PMID:7671795; ptc<5> (ectopic) PMID:9431805
- put (punt): put<10460> PMID:8903352
- Rbf (Retinoblastoma-family protein): Rbf<120a> (somatic clone) PMID:20808898
- Rho1 (Rho1): Rho1<72M1> (somatic clone) PMID:17981140
- ro (rough): ro<DOM> PMID:11063695
- Rok (Rho kinase): Rok<2> (somatic clone) PMID:17981140
- rux (roughex): rux<8> PMID:9171373
- smo (smoothened): smo<3> PMID:9310318; smo<2> PMID:9310318; smo<D16> (somatic clone) PMID:17981140; 1 more
- so (sine oculis): so<3> (somatic clone) PMID:9428512; so<1> (somatic clone) PMID:9428512
- sqh (spaghetti squash): sqh<1> (somatic clone) PMID:17981140
- Stat92E (Signal-transducer and activator of transcription protein at 92E): Stat92E<85C9> (somatic clone) PMID:17079268
- tkv (thickveins): tkv<4> PMID:8903352
- trr (trithorax-related): trr<1> (somatic clone) PMID:14603321; trr<4> PMID:14603321
- Tsc1 (Tsc1): Tsc1<f01910> (somatic clone) PMID:20808898; Tsc1<R453X> (somatic clone) PMID:20808898
- usp (ultraspiracle): usp<4> (somatic clone) PMID:9216992; usp<3> (somatic clone) PMID:9216992
- wg (wingless): wg<l-12> (ectopic) PMID:7671795
- wts (warts): wts<x1> (somatic clone) PMID:21311569

Identifier: FBbt:00001769
Parent terms: is a epithelial furrow; part of eye disc
